Organism: Homo sapiens
Source: UniBind robust binding sites (part 3 of 10)
Method: ChIP-seq peaks with a well-placed motif match, within 1000 bases of a transcription start site; from most of the collection's experiments

Genes with a site, most supported first, continued:
HMGCL, PNRC2, RPL26P8, SYF2, AL031432.4, TRNP1, WASF2, AL360012.1, RNU11, MECR, PEF1, ENSG00000235790, AC114488.3, GJB3, TMEM35B, ENSG00000284773, SLFNL1-AS1, EBNA1BP2, CFAP57, MIR6733, CDC20, CDC20-DT, ENSG00000290102, ORC1, LINC01767,
EVI5, AL049796.1, SLC44A3-AS1, CNN3, ENSG00000230287, CFAP276, AL450468.2, PHTF1, TRIM45, RNVU1-21, MIR5087, RNVU1-3, OTUD7B, C1orf54, S100A9, S100A14, SHC1, PPOX, ENSG00000290115, RPS23P10, ATF6, ATF6-DT, UAP1, POU2F1, MPC2,
DCAF6, C1orf220, STX6, INAVA, ACTG1P25, ENSG00000291234, ADORA1, MIR135B, FCAMR, PLXNA2, ENSG00000203706, PTPN14, DEGS1, LOC101927164, NVL, LBR, GNPAT, FSAF1, LARP4B, PFKP, ANKRD16, SEC61A2, FAM107B, RPP38, RPP38-DT,
PTER, RAB18, ENSG00000286694, ENSG00000237797, CSTF2T, CCAR1, HK1, RNLS, ENSG00000289952, EXOC6, SMNDC1, SHOC2, BBIP1, GFRA1, FAM204A, LINC00867, GRK5, ENSG00000288757, ADAM8, ENSG00000254536, MTG1, AC127526.5, SBF2, CTR9, EIF4G2,
MIR3973, CD82, DGKZ, FTH1, ENSG00000279491, BSCL2, TMEM179B, AP001160.3, TMEM223, MIR6514, BATF2, MUS81, ANKRD13D, PITPNM1, ANAPC15, ARRB1, SNORD15A, NDUFC2, NDUFC2-KCTD14, TMEM126B, SLC36A4, MRE11, ANKRD49, SLC35F2, RDX,
AP000936.1, FXYD2, COX7CP3, VPS11, LOC124902769, APLP2, WNK1, TULP3, VAMP1, KLRD1, H2AJ, PYROXD1, C2CD5, SSPN, ENSG00000290042, RESF1, ARID2, DRC2, RPL32P27, KMT2D, KRT8, MYL6B, ENSG00000144785, CNPY2, ENSG00000287908,
CYP27B1, AC020611.2, GNS, IRAK3, FAABTP, ENSG00000257252, SPIC, RIC8B, ENSG00000257545, ALKBH2, HECTD4, MAP1LC3B2, AC004263.1, RNU4-2, P2RX4, CAMKK2, ENSG00000289831, ARL6IP4, AC079031.2, GJA3, ENSG00000225039, AKAP11, GTF2F2, ITM2B, RB1,
AL161421.1, UBAC2, UBAC2-AS1, LOC101927712, PCID2, CUL4A, ENSG00000256385, TRAJ28, TRAJ27, TRAJ7, DCAF11, PPP2R3C, PRORP, ENSG00000258790, AL133163.2, PNN-AS1, KLHDC2, PSMC6, PCNX4, PCNX4-DT, RPL17P2, PRKCH, PCNX1, AHSA1, VIPAS39,
EML5, ENSG00000275198, CPSF2, NDUFB1, CCDC85C, AL160313.1, GPR132, FMN1, TSLIG3B, VPS39, ENSG00000261002, ZNF106, TMOD2, POLR2M, AC084781.1, CCNB2, GTF2A2, TPM1, CLPX, DPP8, MAP2K1, NEO1, COMMD4, ZFAND6, SAXO2,
BTBD1, MIR4515, NR2F2-AS1, NR2F2, LOC124903587, LRRC28, RAB40C, MCRIP2, ZG16B, LINC00921, ENSG00000290183, DNAAF8, ANKS3, SOCS1, CRYM, SCNN1G, AC009093.6, TMEM219, ZNF689, ENSG00000289491, FBXL19-AS1, SNX20, CCL22, ENSG00000246898, TSNAXIP1,
RANBP10, AARS1, WDR59, KARS1, ENSG00000166848, MEAK7, ZDHHC7, ZNF778-DT, ZBTB4, ENSG00000181222, AC135178.4, ENSG00000290928, SLFN11, GGNBP2, MLLT6, PIP4K2B, STARD3, RARA, ENSG00000279602, TMEM101, UBTF, ENSG00000267446, AC068234.3, SNF8, ENSG00000289021,
AC015795.1, NME1-NME2, NME1, RGS9, CDC42EP4, NT5C, TMEM94, UNC13D, MIR636, RN7SL454P, TEPSIN, PDE6G, NARF, NARF-AS2, AP000894.4, DLGAP1-AS6, ENSG00000265316, VAPA, ESCO1, AC090912.1, MIR4741, AC011731.1, CXXC1, LOC105372126, CCBE1,
AC010776.2, PTGR3, SLC66A2, ENSG00000288704, C19orf25, REXO1, ZNF57, NCLN, DAPK3, SH3GL1, CHAF1A, FEM1A, AC005523.1, ELAVL1, DNMT1, ICAM4, RNU7-140P, TSPAN16, ECSIT, ZNF763, ZNF44, FBXW9, ADGRL1, DNAJB1, ADGRE3,
ZNF333, SLC35E1, LOC105372295, ABHD8, MVB12A, CCNE1, ENSG00000289845, ENSG00000280023, ZNF529, ZNF529-AS1, ZNF567, ENSG00000225975, ZFP30, MAP4K1, EIF3K, SERTAD3, SERTAD3-AS1, ZNF222, ENSG00000267022, ENSG00000267144, CEACAM16-AS1, VASP, AC008532.1, DBP, IZUMO1,
PPFIA3, NKG7, ZNF175, ZNF773, ZNF671, SLC27A5, RN7SL525P, ENSG00000267858, YWHAQ, FAM228B, NCOA1, MPV17, SLC30A6, SLC30A6-DT, SULT6B1, SOCS5, FBXO11, LOC100506235, SPRED2, LINC01816, DGUOK, MRPL53, IMMT, AC009309.1, KDM3A,
CYTOR, RPIA, AC092667.1, LINC01870, IL1R1, IL1A, ARL6IP6, PRPF40A, DCAF17, METTL8, CYBRD1, DYNC1I2, ITGA4, CCDC150, SPATS2L, CLK1, CCNYL1, RPE, SP140L, ESPNL, SRXN1, SDCBP2, ZNF343, PANK2, ENSG00000229539,
CFAP61, E2F1, RBL1, AL136172.1, LPIN3, CHD6, SNORD12, ENSG00000277967, SPATA2, PARD6B, CTSZ, ATP5F1E, ENSG00000289837, PRELID3B, YTHDF1, OPRL1, RGS19, BTG3, C21orf91, VPS26C, AP001412.1, ENSG00000255568, ENSG00000288593, GUCD1, Z93930.2,
ZNRF3-AS1, PISD, RAC2, RPL3, SNORD43, CMTM6, ENSG00000284669, ULK4, ENSG00000232455, QARS1, C3orf18, HEMK1, RPL29, RFT1, APPL1, HESX1, SCAANT1, C3orf38, CPOX, TOMM70, LNP1, ZBED2, NDUFB4, ENSG00000275348, MRPL3,
LOC105374114, AMOTL2, NCK1, LRRC78P, ENSG00000228398, DIPK2A, ENSG00000244039, PLD1, ECT2, ZNF639, DCUN1D1, ABCC5, FGF12, LINC02048, UBXN7, TBC1D1, LNX1, MAPK10, PPP3CA, MANBA, AC004053.1, SEC24D, PRDM5, INPP4B, SMARCA5,
ZNF827, AADAT, ENSG00000177822, AC108142.1, SORBS2, ENSG00000248925, PDCD6, PDCD6-AHRR, ENSG00000188002, SDHAP3, MYO10, EGFLAM-AS2, ZBTB35, DEPDC1B, SGTB, CENPH, ENSG00000280187, IQGAP2, MEF2C, MCTP1, MACIR, DCP2, KIF3A, C5orf24, HARS2,
HARS1, FGF1, PPARGC1B, CCNG1, ENSG00000254186, ENSG00000253978, PANK3, STK10, CLTB, ZNF354A, GMDS, GMDS-DT, RIPK1, AL138831.2, ENSG00000288904, PPP1R3G, EEF1E1, LOC105374910, ENSG00000265818, GCNT2, ENSG00000271888, FAM8A1, ENSG00000286885, CARMIL1, ENSG00000291336,
H2AC7, H2BC7, ENSG00000282988, H3C9P, HCG27, AL662844.4, HLA-C, ENSG00000288813, PPT2, PPT2-EGFL8, LOC100507547, ENSG00000285085, HLA-DMA, ENSG00000248993, AL645941.1, RNY4P10, NUDT3, PEX39, TTBK1, GCLC, PTP4A1, AL096709.1, COL12A1, SYNCRIP, ASCC3,
ENSG00000260000, ENSG00000284999, FIG4, AK9, LOC124901497, NUS1, ENSG00000289372, TPD52L1, HDDC2, VTA1, NMBR, AKAP12, AL078582.1, AL080276.2, SERAC1, GTF2H5, AGPAT4, IQCE, RAC1, RPA3, UMAD1, ENSG00000283549, TSPAN13, CDCA7L, ENSG00000290103,
ELMO1, INHBA, RFC2, GSAP, ENSG00000235243, GATAD1, TMBIM7P, ZNF655, ENSG00000272647, PPP1R35, PPP1R35-AS1, TRIP6, MIR6875, ARMC10, SRPK2, ST7-OT4, ST7-AS1, LSM8, CHCHD3, RNU6-92P, AGK, AGK-DT, AC005229.4, ABCB8, CSGALNACT1,
ENSG00000253125, DPYSL2, EXTL3-AS1, RNF122, CHRNA6, SPIDR, RNU6ATAC32P, AC084082.1, RRS1, RRS1-DT, LACTB2, XKR9, ENSG00000285579, STAU2, CRISPLD1, ZFAND1, ENSG00000258256, CIBAR1, CIBAR1-DT, UBR5, C8orf76, KLHL38, TYW2, RNF139, RNF139-DT,
CASC11, CYC1, ERMP1, DENND4C, UBAP2, RN7SKP114, ENSG00000288949, VCP, FANCG, ATOSB, GBA2, RGP1, GLIPR2, CLTA, ZNF658, RORB, FRMD3, KIF27, FAM120AOS, LINC02603, TSTD2, NCBP1, PTBP3, ENSG00000237073, AC006450.1,
TTC16, NUP188, DOLK, AL353803.5, LINC01503, RALGDS, WDR5, ENSG00000273249, TMEM250, STPG3-AS1, MRPL41, PNPLA4, WWC3, OFD1, TRAPPC2, DYNLT3, BCOR, NYX, KDM6A, LINC01204, TIMP1, SLC35A2, RN7SL648P, ENSG00000275254, ENSG00000275625,
TMSB15B, ENSG00000231728, ENSG00000288597, MID2, DOCK11, IL13RA1, UBE2A, LAGE3, CLIC2, CDK11B, FO704657.1, AL590822.1, PLEKHG5, TMEM201, PEX14, CASZ1, PLOD1, AGMAT, ENSG00000268869, TMCO4, OTUD3, LYPLA2, DHDDS, GPN2, TMEM222,
STX12, PPP1R8, ENSG00000286433, XKR8, AL512288.1, ATP5IF1, ENSG00000290123, SNHG3, SNHG12, SNORA16A, PUM1, EIF3I, TMEM234, HDAC1, YRDC, C1orf122, UTP11, AKIRIN1, CAP1, IPO13, ENSG00000288573, RNU6-369P, FOXD2, OSBPL9, PRPF38A,
SSBP3, TTC4, FGGY, ENSG00000271200, USP1, DDAH1, AC092807.1, PKN2, PKN2-AS1, TGFBR3, LOC124905716, ENSG00000235501, GNAI3, ENSG00000290117, CEPT1, DRAM2, WDR77, ATP5PB, CD101-AS1, WDR3, GDAP2, PHGDH, ZNF697, RNVU1-28, POLR3GL,
ANKRD34A, GABPB2, PIP5K1A, PSMD4, ZNF687, ZNF687-AS1, SELENBP1, IVL, ENSG00000238279, UBAP2L, RXFP4, ENSG00000288835, PRCC, CD48, AL356441.1, RCSD1, CACYBP, LOC105371622, ENSG00000230124, LAMC1, TPR, ODR4, KCNT2, DDX59, DDX59-AS1,
TMEM9, SERTAD4, SLC30A1, BROX, AIDA, SNAP47, TRIM67, MAP10, LINC01132, HEATR1, CEP170, ZNF669, SH3BP5L, MIR3124, FBH1, ENSG00000285988, LOC105376419, NEBL, ENSG00000231920, SVIL-AS1, LOC105376473, KIF5B, CUL2, ZNF25, ZNF25-DT,
NCOA4, ZNF488, ENSG00000254929, CCDC6, PALD1, SGPL1, ENSG00000289738, VSIR, ZMIZ1, GHITM, ANKRD1, IDE, TM9SF3, CHUK, ENSG00000227492, ENSG00000166272, TRUB1, PLPP4, CTBP2, TMEM80, CHID1, PHLDA2, MRPL17, TRIM66, RPL27A,
ZNF143, ZNF143-AS1, LOC101928053, BMAL1, E2F8, PRMT3, IFTAP, RAG2, KBTBD4, NDUFS3, FADS1, TUT1, ENSG00000255508, CDCA5, ZFPL1, ZNHIT2, AP003068.3, ENSG00000278952, AP000769.2, IGHMBP2, MRPL21, ARHGEF17, DDIAS, FZD4, FZD4-DT,
MED17, RBM7, C11orf71, ENSG00000255663, RPS25, TRAPPC4, ENSG00000283704, NECTIN1, ENSG00000254854, MIR100HG, VWA5A, OR8D1, ESAM, RAD52, AC005906.2, COPS7A, AC125494.3, ENSG00000288814, NECAP1, ENSG00000256171, ENSG00000250166, DNAI7, ETFRF1, FAR2, ENSG00000289229,
LOC124902923, LETMD1, DAZAP2, TESPA1, RPL41, TIMELESS, AC026120.3, GLI1, MARS1, LOC101927608, LINC03235, RPL21P18, MDM2, BEST3, PTPRB, KRR1, LINC01619, NDUFA12, APAF1, IKBIP, TCHP, PPP1CC, WSB2, SUDS3, LOC124903031,
HSPB8-AS1, ENSG00000279001, CLIP1, KNTC1, GOLGA3, MTMR6, UBE2L5, RFC3, LCP1, LPAR6, BORA, MZT1, FBXL3, MYCBP2-AS1, AC001226.1, SLAIN1, MIR3665, GPC5, IPO5, ENSG00000260992, CHAMP1, APEX1, EGILA, TRAJ8, KHNYN,
SDR39U1, ENSG00000258744, SRP54, ENSG00000258704, RPL36AL, MGAT2, MIR5580, PRKCH-AS1, MAX, RIOX1, ENTPD5, BBOF1, LOC100419503, DLST, GOLGA5, DDX24, IFI27L1, YY1, AQR, RAD51, RAD51-AS1, CHAC1, JMJD7-PLA2G4B, JMJD7, AC020659.2,
EHD4, AC018926.2, NEDD4, TEX9, ADAM10, ENSG00000286897, ANXA2, ARIH1, ENSG00000261423, CSK, FBXO22, CTSH, MIR184, AP3S2, ZNF774, MRPL28, JMJD8, WDR24, Z92544.2, TRAF7, SNORD60, SNHG19, ENSG00000281010, SRRM2, SRRM2-AS1,
ELOB, AC092117.1, LOC124903629, ZNF205, ZNF263, NUBP1, ENSG00000289073, PARN, KCTD13, ENSG00000247735, ENSG00000261416, SEPHS2, ENSG00000280211, MT2A, CBFB, NOL3, FBXL9P, TMEM208, NFATC3, AP1G1, TMEM170A, AC009139.1, KIAA0513, AC092723.3, KLHDC4,
BANP, ZNF778, ENSG00000200084, YWHAE, HIC1, MNT, RNF167, SLC25A11, MPDU1, MPDU1-AS1, CYB5D1, ALOXE3, MFSD6L, AC118755.1, TRIM16, LINC03146, TRAF4, TEFM, MIR193A, AC003101.2, CCL2, RAD51D, CCL3L3, TADA2A, AC243585.1,
AC006449.2, CASC3, CDC6, CCR7, RAMP2, RAMP2-AS1, FAM215A, KIF18B, HOXB5, IGF2BP1, AC091133.3, RSAD1, RNF43, RNU6-623P, PECAM1, SMURF2, ENSG00000279035, GRB2, TSEN54, ARHGDIA, MAFG, AC132938.6, MYL12A, AP005329.3, ENSG00000177337,
AC006238.1, PRELID3A, PSMG2, NPC1, ZNF24, RPRD1A, ATP5F1A, IER3IP1, ENSG00000267228, MIR4527HG, POLI, ENSG00000277324, MALT1, MALT1-AS1, CNDP2, AC114341.2, TXNL4A, SBNO2, UQCR11, ENSG00000267059, SEMA6B, ENSG00000267484, ZNF266, ENSG00000287275, PPAN,
PPAN-P2RY11, ENSG00000267174, PRKCSH, ODAD3, ZNF653, ENSG00000267477, ZNF136, ENSG00000196826, ZNF564, STX10, DCAF15, MIR1199, KLF2, F2RL3, GARRE1, FFAR1, U2AF1L4, ENSG00000188223, PSENEN, ENSG00000267120, TBCB, POLR2I, WDR87, TIMM50, ZNF780A,
AC005614.1, ENSG00000269749, AXL, ZNF574, ENSG00000289115, CIC, L34079.3, ZNF284, ZNF180, CYTH2, LOC105372430, ENSG00000267905, ETFB, ZNF841, ZNF480, AC010320.3, PTPRH, ZNF548, ENSG00000269533, ZNF134, ZNF256, ZNF606, ZNF606-AS1, ZNF837, ZNF132,
ENSG00000269473, ZNF324B, TRIM28, PDIA6, LAPTM4A, ENSG00000223734, FEZ2, LINC03063, PIRAT1, RMDN2, CYP1B1, LRPPRC, ENSG00000288707, CRIPT, PIGF, ENSG00000222005, LOC105369165, PSME4, SPTBN1, ENSG00000228590, ENSG00000212978, DEMA1, NFU1, AAK1, CAPG,
ENSG00000232504, RNU2-63P, LOC105374852, SOWAHCP5, CIAO1, TMEM87B, AC093675.1, IL1RN, PAX8, DDX18, PLEKHB2, STAM2, AC079790.2, DPP4, SSB, HAT1, ATP5MC3, ENSG00000234663, ITGAV, GULP1, ENSG00000282836, ALS2, ERBB4, EPHA4, RHBDD1,
ENSG00000290086, LOC124900521, ILKAP, ENSG00000225521, NRSN2, ITPA, ENSG00000289494, MAVS, SMOX, AL050403.2, RRBP1, SNX5, MGME1, CRNKL1, ENSG00000279164, EIF2S2, AAR2, NDRG3, TOMM34, RNU6ATAC38P, PELATON, MTG2, ENSG00000289537, RTEL1, ARFRP1,
ZGPAT, TCEA2, BTG3-AS1, MAP3K7CL, URB1, ENSG00000256073, LINC01426, HLCS, SH3BGR, PDE9A, AP001476.2, USP18, THAP7, THAP7-AS1, IGLVIV-65, ENSG00000253234, CHCHD10, SMARCB1, SNRPD3, GGT1, KIAA1671, DEPDC5, MCM5, MCHR1, ST13,
XPNPEP3, PHF5A, MCAT, ENSG00000180150, EFCAB6, EFCAB6-DT, ADM2, CHKB, CHKB-DT, ARSA, ENSG00000289244, ENSG00000289763, ATG7, XPC, LSM3, UBE2E2, RPS12P5, OSBPL10, ZNF860, CCR4, PDCD6IP, PDCD6IP-DT, RPL7AP83, COL7A1, MAPKAPK3,
MANF, ENSG00000288988, SFMBT1, IL17RD, FAM107A, SLC25A26, KBTBD8, AC020655.1, EOGT, DCBLD2, AC091212.1, AC108693.2, RPN1, TMCC1, PIK3R4, HPS3, RNF13, AC117394.2, ENSG00000289885, ENSG00000290079, USP13, ATP11B, LAMP3, ABCF3, RFC4,
ACAP2, ZNF721, SLBP, ATP5MGP3, ARAP2-AS1, TLR6, RASGEF1B, TIGD2, NEUROG2, NEUROG2-AS1, LOC101927259, SLC10A7, ENSG00000288998, EDNRA, AC105343.2, DCHS2, PDGFC, TMEM192, ENSG00000198948, SAP30, SAP30-DT, ENSG00000254233, TENT4A, CCT5, ATPSCKMT,
ENSG00000251196, DNAH5, GUSBP1, ENSG00000248587, EGFLAM-AS5, DAB2, ENSG00000289699, PAIP1, ENSG00000280159, GPX8, ENSG00000287434, IPO11, TRIM23, TRAPPC13, SHLD3, SLC30A5, CCDC125, AGGF1, ENSG00000285000, PDE8B, MTX3, FTH1P9, CCNH, ENSG00000285190, TMEM161B,
TMEM161B-DT, POLR3G, MBLAC2, LUCAT1, MIR2277, ENSG00000287180, PAM, FBXL17, ENSG00000286503, TMED7, TMED7-TICAM2, PRRC1, ENSG00000197536, ENSG00000283782, SHROOM1, PCBD2, ENSG00000279799, CDC25C, EGR1, ECSCR, ENSG00000279686, PURA, SPRY4, KCTD16, GRPEL2,
ENSG00000285736, LINC02227, AC008703.1, AC091820.2, FOXI1, NPM1, CPLX2, RNF130, LINC01962, ENSG00000250900, AL357054.4, ENSG00000285639, AL353152.2, LINC02828, H2AC6, H2BC6, H4C5, ABT1, LINC00240, LINC01012, ZSCAN31, TRIM27, RN7SL471P, ENSG00000227262, HLA-K,
C6orf136, NFKBIL1, ATP6V1G2, ATP6V1G2-DDX39B, SKIC2, NELFE, PRRT1, AGPAT1, MIR219A1, RING1, ENSG00000288751, DINOL, EXOSC8P1, CENPQ, MMUT, PAQR8, TMEM14A, TINAG, ENSG00000231441, HMGN3, AMD1, DSE, GJA1, ENSG00000218180, CENPW,
TBPL1, LOC124901426, ESR1, SNX9, DYNLT1, LINC02901, TAGAP-AS1, PDGFA, SNX8, SNHG26, TAX1BP1, TAX1BP1-AS1, LSM5, BBS9, SEPTIN7, SEPTIN7-DT, H2AZ2, NIPSNAP2, LINC03011, RNU6-863P, ENSG00000273341, RSBN1L, APTR, AC003988.1, ENSG00000280440,
ENSG00000105793, SMURF1, BUD31, ZNF394, MIR4658, AP1S1, EFCAB10, LAMB1, ENSG00000273596, ENSG00000288635, NDUFA5, EXOC4, BPGM, PRSS2, ENSG00000270729, GIMAP8, GALNT11, RNF32, RNF32-DT, DLC1, AC011586.1, SH2D4A, RHOBTB2-AS1, DUSP4, SARAF,
AC044849.1, LOC100420944, SMIM19, LOC101929268, TCEA1, SDR16C5, CA13, WWP1, LOC100128548, POP1, RIDA, AP000424.2, ENSG00000253819, ST3GAL1, ENSG00000261220, ENSG00000289050, AGO2, ENSG00000280303, RN7SL395P, KANK1-AS1, RFX3, ENSG00000232104, ENSG00000288963, AK3, KLHL9,
SECISBP2, PRXL2C, CTNNAL1, HDHD3, ARPC5L, FPGS, ENG, ENSG00000234771, ZER1, LRRC8A, KYAT1, LOC124900275, NTMT1, FNBP1, ABL1, FAM78A, SETX, TTF1, AL669970.2, DNLZ, ENSG00000288817, MBTPS2, ACOT9, CXorf38, ZNF674-AS1,
ZNF674, NDUFB11, RBM10, CDK16, USP11, HDAC6, MED12, ENSG00000273974, BRWD3, LOC124905202, ZCCHC18, MIR3978, KLHL13, TMEM187, VBP1, LINC01409, HES4, TARDBP, RNU5E-1, AL021155.5, MUL1, HP1BP3, EIF4G3, ENSG00000284657, TMEM50A,
CEP85, RPA2, DNAJC8, LINC01778, THRAP3, STK40, OSCP1, CDCA8, LINC02811, POMGNT1, RAD54L, OMA1, AL035411.3, MYSM1, AL136985.2, AC099791.3, USP33, DNAJB4, PTGFR, AC092807.2, CCN1, LRRC8C, LRRC8C-DT, ENSG00000271949, ALG14,
DPYD, NTNG1, ENSG00000289612, ENSG00000235045, GSTM4, INKA2, AL390242.1, SEC22B, PEX11B, GNRHR2, RNVU1-2, MIR6077, SF3B4, SETDB1, DENND4B, ENSG00000289935, LTAP1, CKS1B, EFNA1, DPM3, LOC124904686, MEX3A, NTRK1, IFI16, IGSF9,
ENSG00000289141, AL592295.4, AL592295.5, UQCRBP2, ENSG00000259788, ENSG00000224358, CREG1, SELE, CEP350, AL353708.1, NPL, TSEN15, IVNS1ABP, RO60, UCHL5, CFH, ENSG00000289697, CAMSAP2, PTPN7, LINC01353, ELK4, CR1L, CD46P1, LINC00467, ENSG00000287033,
TMEM63A, SDE2, ENSG00000289341, WNT3A, IBA57, RNF187, ENSG00000279306, SDCCAG8, LINC02774, ENSG00000289882, ENSG00000232807, PFKFB3, PFKFB3-AS1, CDC123, NUDT5, RNU6ATAC39P, AL158211.3, AL160291.1, ZEB1, ZEB1-AS1, EPC1, DEPP1, AC245041.2, ENSG00000248682, ADO,
JMJD1C-AS1, PPA1, CHST3, POLR3A, LIPA, FGFBP3-AS1, CPEB3, ZNF518A, AC021037.1, ZFYVE27, BLOC1S2, OLMALINC, ENSG00000289301, HIF1AN, FGF8, BORCS7, ENSG00000270316, AL358790.1, STN1, ZDHHC6, VTI1A, CCDC186, MIR2110, CACUL1, C10orf143,
BNIP3, INPP5A, LOC124906938, RPLP2, PGAP2, MIR4687, OR51B5, MICAL2, PSMA1, LDHA, KIF18A, ALKBH3-AS1, AC087521.3, PEX16, NR1H3, MADD, MED19, TMX2, TMX2-CTNND1, ENSG00000254601, FAM111B, MPEG1, TMEM138, FADS3, ZBTB3,
TRPT1, NUDT22, SNX15, FOSL1, SART1, GAL3ST3, RIN1, BRMS1, RBM14, RBM14-RBM4, SPTBN2, RAD9A, NUDT8, NUMA1, LRRC51, LRTOMT, C2CD3, PPME1, PGM2L1, AP001085.1, MIR548AL, RSF1, CHORDC1, ENSG00000280367, AMOTL1,
CEP57, YAP1, TMEM123, TMEM123-DT, CARD16, CUL5, AP003307.1, NPAT, ATM, ARHGAP20, SIK2, SIDT2, RNF214, MPZL3, HINFP, UBASH3B, GRAMD1B, KCNJ1, VPS26B, NCAPD3, NINJ2, AC005841.1, CCND2, ENSG00000285901, TIGAR,
LPAR5, PEX5, AC018653.1, LOC105369728, ENSG00000291107, OLR1, ENSG00000289909, STRAP, DERA, SPX, LINC00941, AMN1, AMN1-AS1, FGD4, CACNB3, POU6F1, TAMALIN, KRT80, KRT18, PFDN5, ENSG00000288663, SMUG1, ENSG00000257477, NAB2, TSFM,
LRIG3, AC135279.4, LEMD3, LOC124902953, PPP1R12A, PPP1R12A-AS1, ENSG00000139323, GALNT4, ENSG00000270344, BTG1, ENSG00000245904, ENSG00000257345, MRPL42, LTA4H, ENSG00000257254, MIR3652, UQCC6, SART3, ENSG00000257221, FAM222A, GPN3, FAM216A, TRAFD1, RPLP0, PXN-AS1,
SRSF9, LINC02985, RSRC2, OGFOD2, ENSG00000256028, MPHOSPH8, STARD13, SPART-AS1, SLC25A15, ENSG00000289852, TSC22D1, DHRS12, ENSG00000231856, MYCBP2, LOC127898562, MIR17HG, ENSG00000289878, ARHGEF7, DCUN1D2, SLC9D1, OSGEP, ENSG00000259068, HAUS4, MIR4707, C14orf93,
DHRS4, DHRS4-AS1, ENSG00000259529, CIDEB, LTB4R2, HEATR5A, HEATR5A-DT, MIA2, MIA2-AS1, RN7SL1, GNG2, TXNDC16, GPR137C, DLGAP5, AL158801.3, KTN1-AS1, MNAT1, PRKCH-AS2, ESR2, FUT8, ENSG00000276116, SMOC1, NEK9, AL049780.2, AC007686.2,
ADCK1, GALC, TTC8, PSMC1, NRDE2, ENSG00000258982, TEDC1, LOC105370759, INO80, TTBK2, SERINC4, SPG11, GALK2, C2CD4A, ENSG00000289547, RNU5A-1, ENSG00000235420, LOXL1-AS1, LOC124903523, LOC101929408, TMEM266-AS1, MTHFS, AC015871.7, ENSG00000228141, ENSG00000176700,
ENSG00000291159, ENSG00000286505, AEN, BLM, CRTC3-AS1, RCCD1, ENSG00000258384, LYSMD4, PIGQ, NME3, NOXO1, ZNF598, LOC100128770, PAM16, CORO7-PAM16, ABAT, EMP2, LITAF, ENSG00000280265, LINC02175, CORO1A, ITGAL, RUSF1, RUSF1-DT, ABCC11,
AC026470.3, LOC105371240, TENT4B, DOK4, TK2, E2F4, CTCF, LOC100505942, NIP7, COG8, ST3GAL2, PSMD7, PSMD7-DT, ENSG00000279476, OSGIN1, CBFA2T3, ANKRD11-AS2, RPL13, ZNF276, ABR, DPH1, AC091153.4, C1QBP, LOC339166, ENSG00000285471,
TXNDC17, KIAA0753, LOC122526780, SLC16A13, CLDN7, SHBG, MIR4521, KRABD2, SMCR8, TOP3A, EPN2, USP22, PROCA1, AC010761.2, FAM222B, MYO18A, NSRP1, AC104984.2, hsa-mir-423, MIR423, MIR3184, ENSG00000277511, RHOT1, MRPL45, LASP1,
ERBB2, WIPF2, ENSG00000279775, KRT36, KRT15, P3H4, MLX, IFI35, ETV4, Metazoa_SRP, ENSG00000267334, ENSG00000248278, SLC35B1, PPP1R9B, ANKRD40, TOB1, TOB1-AS1, MKS1, LPO, LOC105371841, MIR142HG, MTMR4, SEPTIN4-AS1, RNU1-52P, MIR21,
PPM1D, BCAS3, METTL2A, PSMC5, FTSJ3, TEX2, ARHGAP27P1-BPTFP1-KPNA2P3, MIR6080, AC111170.1, TNRC6C, C1QTNF1, C1QTNF1-AS1, PYCR1, SLC16A3, QTGAL, ANKRD12, NDUFV2-AS1, ENSG00000266891, RNF125, ENSG00000263917, HAUS1, PIAS2, KATNAL2, ENSG00000266905, FECH,
SEC11C, AC090409.1, ENSG00000267530, LOC101928450, POLR2E, CIRBP-AS1, KLF16, ABHD17A, AP3D1, MRPL54, TRAPPC5, CERS4, C19orf38, SWSAP1, JUNB, ENSG00000279044, YJU2B, ZSWIM4, PRKACA, LOC124904642, AKAP8L, BABAM1, ENSG00000269307, CRTC1, PBX4,
ZNF181, AC020910.5, ZNF345, PCAT19, GSK3A, ENSG00000279539, ZNF235, ENSG00000252200, ENSG00000267348, CCDC61, HIF3A, AC008622.2, BICRA, BICRA-AS2, NUCB1, MIR4750, POLD1, ENSG00000269403, ENSG00000289967, ZNF616, PRKCG, DNAAF3, TMEM190, RPL28, ZNF583,
ZNF549, ZNF550, ZNF551, ENSG00000269026, ZNF552, ENSG00000268750, ZNF587B, RNASEH1, RNASEH1-DT, ENSG00000286905, ID2, KLF11, ODC1, ENSG00000257135, LINC01376, HS1BP3, SF3B6, TMEM214, PREB, EIF2B4, LCLAT1, SPAST, HEATR5B, GPATCH11, HNRNPLL,
EPCAM, MSH2, EML6, USP34, USP34-DT, AC012368.1, LINC01800, ENSG00000232046, PPP3R1, AC017083.1, RAB11FIP5, AC010913.1, ALMS1, ENSG00000285068, MOB1A, HK2, FAHD2A, ADRA2B, ENSG00000235522, BUB1, LOC105373554, ZC3H8, POLR1B, CHCHD5, LOC124907871,
INSIG2, IWS1, AC097532.2, AC097532.3, MCM6, TLK1, MTX2, CHROMR, ENSG00000237298, ANKAR, OSGEPL1, OSGEPL1-AS1, SUMO1, TNS1-AS1, NHEJ1, DNPEP-AS1, AC079834.2, WDFY1, ENSG00000286239, AC062015.1, RBCK1, SDCBP2-AS1, FKBP1A, ENSG00000274322, MIR6869,
IDH3B, ENSG00000228293, KIF16B, XRN2, AL117332.1, CD93, LINC00656, DUSP15, CCM2L, C20orf144, DYNLRB1, MANBAL, SNHG17, SNHG11, ARHGAP40, PIGT, CTSA, NEURL2, LINC00494, LINC01275, NFATC2, SALL4, LSM14B, ENSG00000289236, GID8,
NKAIN4, ARFGAP1, GMEB2, MHENCR, ENSG00000273154, MIR99AHG, GRIK1-AS3, ITSN1, CRYZL1, B3GALT5, ABCG1, WDR4, COL6A1, CLDN5, ENSG00000281548, COMT, ZNF74, SNAP29, PI4KA, ENSG00000226420, ENSG00000226912, RNU6-564P, AC004832.4, EIF4ENIF1, MYH9,
C1QTNF6, RANGAP1, ENSG00000182257, TYMP, ARL8B, RPUSD3, FANCD2, ENSG00000291078, HRH1, RAF1, ENSG00000290072, AZI2, ZCWPW2, GLB1, TMPPE, CLASP2, MLH1, EPM2AIP1, GOLGA4-AS1, EXOG, ZNF619, WDR6, NICN1, ENSG00000283189, CISH,
GLYCTK, ENSG00000280417, RPP14, HTD2, CEP15, ENSG00000244513, RN7SL418P, SHQ1, ZNF654, AC117473.1, IFT57, ENSG00000242242, NECTIN3, ZBTB20-AS5, ENSG00000288662, KPNA1, LOC107984000, SEC22A, SLC12A8, MIR5092, RUVBL1, AC108673.2, COPG1, MRPS22, GRK7,
ATR, AC018450.1, HLTF, HLTF-AS1, LOC101928105, P2RY12, DHX36, LEKR1, IFT80, SMC4, SEC62, FHL1P1, PHC3, RPL22L1, ACTL6A, ENSG00000240063, TRA2B, FBXO45, WDR53, PIGG, ENSG00000273179, NSD2, MSX1, ACOX3, DHX15,
N4BP2, TMEM33, ENSG00000249771, EXOC1, ODAPH, USO1, LOC124900890, ENSG00000250325, LIN54, SLC9B1, PRSS12, ARLN, BBS12, ENSG00000224786, JADE1, MIR7849, AC092435.1, LRBA, GATB, MND1, FNIP2, PALLD, ENSG00000289139, CYP4V2, FLJ38576,
FRG1, FRG1-DT, EGFLAM-AS4, RPL37, FBXO4, ERCC8, NDUFAF2, PPWD1, CENPK, OCLN, BTF3, ENSG00000272525, CHD1, LOC100289230, WDR36, AC008572.1, SRP19, DTWD2, C5orf63, ENSG00000279446, MEGF10, MEGF10-DT, TXNDC15, KLHL3, ENSG00000120709,
CTNNA1, MIR6831, TAF7, ENSG00000288095, ENSG00000289478, NR3C1, ENSG00000241907, SAP30L, CNOT8, HAVCR2, CLINT1, IL12B, ENSG00000249738, TTC1, MAT2B, ERGIC1, ENSG00000248996, HNRNPAB, ENSG00000289390, LINC00847, HEIH, SERPINB6, AL031123.5, THAP12P5, ENSG00000145979,
ENSG00000289257, DTNBP1, LNC-LBCS, ENSG00000287966, H2BC12, ZNF165, ZKSCAN8, AL645939.5, POLR1H, POLR1HASP, ENSG00000278773, APOM, BAG6, ENSG00000289637, B3GALT4, DAXX, IP6K3, HMGA1, SMIM29, SMIM29-AS1, BLTP3A, STK38, MIR4462, CCND3, RPL7L1,
MIR6780B, SLC35B2, ENSG00000290002, MTO1, COX7A2, HACE1, SESN1, CEP57L1, GPR6, WASF1, CDC40, ENSG00000281613, TRMT11, LOC128092253, ENSG00000290029, ENSG00000229017, SASH1, LRP11-AS1, FBXO5, CNKSR3, LOC101928868, RSPH3, TBP, GPR146, AC072054.1,
AC092428.1, FBXL18, ENSG00000290835, LOC105375170, SP4, ENSG00000290069, TOMM7, ENSG00000286703, CYCS, SKAP2, FKBP14, NOD1, ENSG00000281039, RP9, TRGV3, VPS41, MPLKIP, SUGCT, DDX56, TMED4, AC004938.2, H2AZ2-DT, TNS3, ENSG00000289177, GTF2IRD1P1,
SBDSP1, NSUN5, BUD23, DNAJC30, PHTF2, TMEM60, MAGI2, MAGI2-AS3, GNAI1, CLDN12, ENSG00000273299, AC000065.1, BET1, SEM1, ARPC1A, ENSG00000284292, LOC105375421, PDAP1, TAF6, CNPY4, ENSG00000289760, PRKRIP1, RINT1, MDFIC, ENSG00000277583,
ENSG00000273571, RBM28, RNU7-27P, TNPO3, TPI1P2, SLC35B4, CREB3L2, FMC1, FMC1-LUC7L2, ENSG00000176510, ENSG00000286171, AC073140.2, ZNF398, ZNF212, LOC728743, MTUS1, BMP1, POLR3D, MIR320A, EGR3, PEBP4-AS1, CHMP7, LOXL2, ADAM28, CDCA2,
PTK2B, PLEKHA2, AC009630.2, AP3M2, ENSG00000253330, LINC02984, TGS1, TMEM68, SGK3, LACTB2-AS1, SAMD12, ENSG00000245330, LINC00861, SLC45A4, JRK, ADCK5, RCL1, UHRF2, KDM4C, ZDHHC21, PSIP1, IFNE, IFT74, PLAA, ENSG00000239792,
SMU1, GALT, ENSG00000258728, RUSC2, ARHGEF39, AL133410.2, TMEM8B, HINT2, ABHD17B, C9orf85, GCNT1, TLE4, ENSG00000237529, ENSG00000235819, AL390760.1, PHF2, AL161729.2, TMOD1, ERP44, INVS, PTGR1, GSN-AS1, STOM, LOC102723324, ENSG00000289285,
NAIF1, ODF2, ZDHHC12, ENSG00000223478, UBAC1, LRRC26, TUBB4B, SLC25A6, ENSG00000289959, AC079171.1, TCEANC, TXLNG, CASK, ENSG00000236751, PRAF2, SHROOM4, OGT, SLC25A53, ENSG00000282933, ZNF280C, IGSF1, LOC124905218, PABIR3, SLC9A6, RBMX,
ARHGAP4, NOC2L, MORN1, RER1, ENSG00000289914, AC254633.1, TMEM51, TMEM51-AS1, BX284668.6, ENSG00000290122, AL031005.2, GRHL3, STPG1, CNKSR1, CD52, AL353622.2, ENSG00000229388, MTF1, OXCT2, CITED4, P3H1, MMACHC, CCDC163, NDC1, IFT25,
LRRC42, ENSG00000289394, SLC35D1, LRRIQ3, FPGT, FPGT-TNNI3K, RABGGTB, SNORD45C, FUBP1, AC103591.3, DIPK1A, PTBP2, AGL, LOC101928334, CHI3L2, LINC02884, CTTNBP2NL, LINC01356, ENSG00000224167, MAGI3, BCAS2, SIKE1, IGSF3, NUDT17, LIX1L-AS1,
RBM8A, ENSG00000280778, RNVU1-7, VPS45, ENSG00000285184, FALEC, CTSK, TMOD4, VPS72, POGZ, LCE3D, THBS3-AS1, MIR92B, GON4L, KHDC4, PMF1, PMF1-BGLAP, ETV3L, ETV3, ENSG00000290105, PEX19, TSTD1, ENSG00000270149, TADA1, ENSG00000272205,
TNFSF18, ENSG00000226570, LAMC2, CDC73, ZNF281, ATP2B4, LAX1, IL10, YOD1, C4BPB, CD55, ENSG00000289071, AC092803.1, AC092803.4, FBXO28, ENSG00000289962, CDC42BPA, IBA57-DT, LINC02815, TSNAX, TSNAX-DT, TSNAX-DISC1, ENSG00000287856, AL160408.3, ENSG00000258082,
ZBTB18, ENSG00000240180, USP6NL, LOC105376435, LOC124902403, ITGB1, PARD3, AL392046.1, ZNF37BP, PRKG1, EGR2, AC022387.2, HNRNPH3, PBLD, VPS26A, UNC5B-AS1, MCU, BMPR1A, AC067750.1, ENSG00000272734, LOC105378415, IFIT1, ALDH18A1, RRP12, DNMBP,
LZTS2, GBF1, C10orf95-AS1, ACTR1A, SLK, ENSG00000289744, LOC102724351, MXI1, CASP7, NSMCE4A, FAM24B, C10orf88B, BCCIP, UROS, LRRC27, IFITM3, SIGIRR, HRAS, TOLLIP, ZNF195, AC022762.2, TPP1, AC091564.6, KRT8P41, LOC101928008,
RNU6ATAC33P, TEAD1, ENSG00000256206, NAV2, FANCF, LIN7C, BDNF-AS, DNAJC24, DCDC1, PDHX, APIP, PRR5L, RNU6-365P, CRY2, CTNND1, LINC02739, MS4A7, CCDC86, AP000777.2, MYRF-AS1, EEF1G, ENSG00000289562, GANAB, ZFTA, PPP1R14B,
PPP1R14B-AS1, LTBP3, BANF1, EIF1AD, TOP6BL, CLCF1, ENSG00000256514, AP003419.3, FADD, KRTAP5-14P, SERPINH1, SYTL2, CEP295, FAM76B, ENSG00000204403, CASP4LP, LINC02762, PAFAH1B2, ENSG00000254678, PCSK7, MCAM, HSPA8, AP000926.2, EI24, CDON

Transcription factor: RELA (RELA proto-oncogene, NF-kB subunit)
